# UDP-N-acetylglucosamine-dolichyl-phosphate N-acetylglucosaminephosphotransferase activity

Organism: Mus musculus
Source: Gene Ontology annotations
Aspect: molecular function
Evidence codes: IBA biological aspect of ancestor; IDA direct assay; IEA electronic annotation; ISO sequence orthology; ISS sequence or structural similarity

Catalysis of the reaction: UDP-N-acetyl-D-glucosamine + dolichyl phosphate = UMP + N-acetyl-D-glucosaminyl-diphosphodolichol.

Genes annotated directly (1):
- Dpagt1 (dolichyl-phosphate N-acetylglucosaminephosphotransferase 1): enables, IDA PMID:1323278; IEA; ISS; IBA; 1 more

Identifier: GO:0003975
Synonyms: UDP-N-acetylglucosamine-dolichyl-phosphate N-acetylglucosamine-1-phosphate transferase activity
Parent terms: is a phosphotransferase activity, for other substituted phosphate groups
